# urinary tract obstruction

Organism: Homo sapiens
Source: Rat Genome Database disease ontology annotations
Evidence codes: ISS sequence or structural similarity

Genes annotated directly (1):
- ADAMTS1 (ADAM metallopeptidase with thrombospondin type 1 motif 1): ISS from MouseDO

Further genes annotated to more specific terms (215):
SMAD3, TRRAP, ROMO1, AGER, GJA1, CCN2, HOXA11, RELB, EGR1, ADAM17, FRRS1L, PGLYRP3, BRAF, SELL, HEY2, MAPK1, ROBO2, AKT1, PMS2, TBL1X, NOS3, ELN, GNB2, SLC2A10, NPPB,
ADM, CYP19A1, MUC20, CASP7, TBX18, GJA5, LCN2, MMP9, GLI3, SIN3A, RELA, SACS, OTOA, CASP12, CASP9, CDH1, SCNN1B, FN1, NF1, MT-ND5, CFL1, ACTG2, GJB2, CSF1R, LAMA1,
SERPINE1, CDC42, ADAM12, KMT2A, GJA4, MAN2B1, ACTA2, CREBBP, ANKRD11, DDX3X, ATP13A2, RYR1, TLR9, WDR44, HSD11B2, IL1B, ASXL1, UBE2A, NGF, BDP1, ADRA1A, GJB6, NPPA, NAA15, HAVCR1,
TNF, BMP7, COL3A1, TBX4, RFXANK, HEY1, SLC34A1, DDIT3, SKIL, VHL, UGP2, PDCD10, BECN1, HNRNPK, PDGFB, ACE, HSPA5, SHH, NPPC, MAP2K2, PRMT7, TIMP1, ADAM19, EP300, GNAS,
MED13L, NOTCH2, CAMK2B, ARV1, PTGES, CD14, KLHL40, TUBB, SCNN1G, MED12, MMP7, OPTN, FBN1, TBXAS1, HIF1A, HES1, SETD5, SNAI1, SCNN1A, ARID1B, MTOR, PTGER2, TFAP2A, TNFRSF1B, ARG1,
POSTN, KMT5B, CCL20, FGD1, MAPK3, GFER, BMP4, IFNG, IRF5, GABRB2, CCL2, IRF1, KANSL1, COL1A1, VARS2, SOX5, ADAM10, B2M, CAT, HIPK2, PTGS2, AQP2, HTR2A, AGT, CCL11,
NPR1, PIK3CA, RERE, AVPR2, IL1RN, IDH2, SPG7, TGFB2, DEAF1, EBF3, ERCC2, CIC, NOS2, CLTRN, DRD1, B3GAT3, FOXF1, SOD2, KAT6B, DMD, PTPN11, ITPR1, MIR494, NOS1, ADCY6,
CYP2J2, SPTBN4, COL1A2, KEAP1, PTGER1, COL2A1, BNC2, TGFB1, PIGQ, LRP5, TSC1, MAGEL2, CLCNKB, CSF1, FOXP1, PARP1, SETBP1, LTBP4, ABL1, LUM, CSNK2B, PAK2, COL4A1, PDCD1, ACTL6A,
EDN1, TNFRSF1A, CASP3, SPTAN1, ICAM1, TP63, NQO1, GABRA4, PCGF2, TNFRSF11B, PAX2, IGDCC4, FGFR2, FLNA, ARG2

Identifier: DOID:5200
Synonyms: obstructive uropathy; urinary obstruction
Parent terms: is a urinary system disease
Child terms with annotated genes: ureteropelvic junction obstruction (10); hydronephrosis (103); urethral obstruction (28); bladder neck obstruction (16); ureteral obstruction (102)
